# Variegate Porphyria

Organism: Homo sapiens
Source: Enrichr library DisGeNET
Set type: genes associated with a disease
Resource: https://www.disgenet.org

Genes (9):
ABCB1, CAT, CPOX, DLL4, FECH, HFE, HMBS, PPOX, SERPINA1
